odontogenesis
Rattus norvegicus, Gene Ontology annotations

The process whose specific outcome is the progression of a tooth or teeth over time, from formation to the mature structure(s). A tooth is any hard bony, calcareous, or chitinous organ found in the mouth or pharynx of an animal and used in procuring or masticating food.

Identifier: GO:0042476
Synonyms: odontogeny; odontosis; tooth morphogenesis
Parent terms: is a animal organ morphogenesis
Child terms with annotated genes: tooth mineralization (27); odontogenesis of dentin-containing tooth (99); tooth eruption (5)
Aspect: biological process
Evidence codes: IEA electronic annotation; IEP expression pattern; ISO sequence orthology; ISS sequence or structural similarity; NAS non-traceable author statement

Genes annotated directly (8):
- Bmp4 (bone morphogenetic protein 4): involved in, ISS; ISO
- Inhba (inhibin subunit beta A): involved in, ISS; IEA; ISO
- Msx1 (msh homeobox 1): acts upstream of or within, ISO | involved in, ISO
- Odam (odontogenic, ameloblast associated): involved in, IEP (occurs in dental epithelium; occurs in gingival epithelium; occurs in ameloblast) PMID:25911094
- Osr1 (odd-skipped related transcription factor 1): involved in, ISS; ISO
- Osr2 (odd-skipped related transcription factor 2): involved in, ISS; ISO
- Pitx2 (paired-like homeodomain 2): acts upstream of or within, ISO | involved in, ISO
- Zfp422 (zinc finger protein 422): involved in, NAS PMID:14706453

Genes annotated directly: involved in, ISO (13):
Mir875, Rhoa, Gas1, Tmt1a, Ssuh2, Enpp1, Aqp1, Aqp3, Aqp5, Aqp6, Id3, Lamb1, Bcor

Genes annotated directly: involved in, IEA; ISO (5):
- Acp4 (acid phosphatase 4)
- Axin2 (axin 2)
- Wnt10a (Wnt family member 10A)
- Fgf8 (fibroblast growth factor 8)
- Sp6 (Sp6 transcription factor)

Genes annotated directly: acts upstream of or within, ISO (10):
Dspp Fgfr2 Ift80 Msx2 Muc19 Myo5a Pax9 Phex Shh Src

Further genes annotated to more specific terms (103):
Pdgfra Foxi3 Hdac2 Bcl2l11 Eda Slc24a4 Serpine1 Rogdi Bmp2 Nfic Fam20c Itga6 Wnt7b Alpl Bcl11b Cnnm4 Tp63 Enam Atf2 Scn10a Stim1 Ccdc154 Slc34a1 Wls Itgb6
Ankrd11 Chuk Adgrf2 Acvr2b Bsg Ca2 Nectin1 Fmod Hand2 Klk4 Ctnna1 Bmpr1a Ascl5 Tcf7l2 Lama5 Ppara Gli3 Dlx2 Lhx8 Lrp4 Fpr2 Klk5 Runx2 Fgf4 Edaradd
Smpd3 Fam20a Fgfr1 Adm Relt Lef1 Wdr72 Slc4a2 Amelx Dlx3 Ctnnb1 Cftr Bmp7 Ankh Smo Traf6 Foxc1 Acvr2a Col1a1 Tspear Tnc Hacd1 Sostdc1 Bax Snx10
Sp7 Edar Lrp6 Camp Tgfb1 Fst Hand1 Ambn Dlx1 Nkx2-3 Jag2 Hdac1 Perp Tnfsf11 Gli2 Gata6 Gh1 Tbx1 Fgf10 Adgrf4 Scn5a Gnao1 Nf2 Csf3r Amtn
Mmp20 Foxo1 Wnt6
